Set: Spondylosis
Species: Homo sapiens
Database: Harmonizome dataset DISEASES Text-mining Gene-Disease Association Evidence Scores 2025
Description: An bone structure disease that involves degeneration between vertebra located_in vertebral column. (Human Disease Ontology, DOID_2247)
Set type: disease
Association: gene-disease associations from automated text-mining of biomedical literature
Measurement: association by text-mining

Genes (134):
- HTRA1 (HtrA serine peptidase 1)
- BMP2 (bone morphogenetic protein 2)
- ACAN (aggrecan)
- CRP (C-reactive protein)
- LAPTM4A (lysosomal protein transmembrane 4 alpha)
- GDF5 (growth differentiation factor 5)
- TNF (tumor necrosis factor)
- TAC1 (tachykinin precursor 1)
- IL1B (interleukin 1 beta)
- IL6 (interleukin 6)
- NOTCH3 (notch receptor 3)
- LIPN (lipase family member N)
- TGFB1 (transforming growth factor beta 1)
- MMP13 (matrix metallopeptidase 13)
- ADAMTS4 (ADAM metallopeptidase with thrombospondin type 1 motif 4)
- NGF (nerve growth factor)
- NIPAL1 (NIPA like domain containing 1)
- MKX (mohawk homeobox)
- PTH (parathyroid hormone)
- CKM (creatine kinase, M-type)
- ADAMTS5 (ADAM metallopeptidase with thrombospondin type 1 motif 5)
- CKMT2 (creatine kinase, mitochondrial 2)
- CKMT1B (creatine kinase, mitochondrial 1B)
- CKB (creatine kinase B)
- COL2A1 (collagen type II alpha 1 chain)
- MMP3 (matrix metallopeptidase 3)
- LRP5 (LDL receptor related protein 5)
- ALB (albumin)
- BGLAP (bone gamma-carboxyglutamate protein)
- ADAMTS3 (ADAM metallopeptidase with thrombospondin type 1 motif 3)
- INS (insulin)
- COL4A1 (collagen type IV alpha 1 chain)
- IGF1 (insulin like growth factor 1)
- WIZ (WIZ zinc finger)
- CCDC91 (coiled-coil domain containing 91)
- SOX9 (SRY-box transcription factor 9)
- CNGA1 (cyclic nucleotide gated channel subunit alpha 1)
- BMP6 (bone morphogenetic protein 6)
- BSPRY (B-box and SPRY domain containing)
- CTSA (cathepsin A)
- SPAST (spastin)
- BCL2 (BCL2 apoptosis regulator)
- C3orf49 (chromosome 3 open reading frame 49)
- PAX1 (paired box 1)
- TNMD (tenomodulin)
- COL4A2 (collagen type IV alpha 2 chain)
- F2 (coagulation factor II, thrombin)
- PLAC9 (placenta associated 9)
- OAF (out at first homolog)
- IL1A (interleukin 1 alpha)
- BMP4 (bone morphogenetic protein 4)
- GAPDH (glyceraldehyde-3-phosphate dehydrogenase)
- LRRC45 (leucine rich repeat containing 45)
- VCAN (versican)
- PTGS2 (prostaglandin-endoperoxide synthase 2)
- TBPL1 (TATA-box binding protein like 1)
- RUNX2 (RUNX family transcription factor 2)
- TRPV1 (transient receptor potential cation channel subfamily V member 1)
- CILP (cartilage intermediate layer protein)
- BAX (BCL2 associated X, apoptosis regulator)
- BGN (biglycan)
- KL (klotho)
- BDNF (brain derived neurotrophic factor)
- TIAM2 (TIAM Rac1 associated GEF 2)
- GPT (glutamic--pyruvic transaminase)
- FGF2 (fibroblast growth factor 2)
- CXCL8 (C-X-C motif chemokine ligand 8)
- IL10 (interleukin 10)
- ENO2 (enolase 2)
- BMP7 (bone morphogenetic protein 7)
- FMOD (fibromodulin)
- COL11A1 (collagen type XI alpha 1 chain)
- ASPN (asporin)
- CLNK (cytokine dependent hematopoietic cell linker)
- TIMP1 (TIMP metallopeptidase inhibitor 1)
- COL1A1 (collagen type I alpha 1 chain)
- SOX5 (SRY-box transcription factor 5)
- JUN (Jun proto-oncogene, AP-1 transcription factor subunit)
- BAHCC1 (BAH domain and coiled-coil containing 1)
- POMC (proopiomelanocortin)
- CASP3 (caspase 3)
- TARDBP (TAR DNA binding protein)
- COL9A2 (collagen type IX alpha 2 chain)
- ACE (angiotensin I converting enzyme)
- NEFH (neurofilament heavy chain)
- PRG4 (proteoglycan 4)
- CYREN (cell cycle regulator of NHEJ)
- PXDNL (peroxidasin like)
- DCN (decorin)
- PXDN (peroxidasin)
- FUS (FUS DNA/RNA binding protein)
- PCSK5 (proprotein convertase subtilisin/kexin type 5)
- GDF6 (growth differentiation factor 6)
- TRIM14 (tripartite motif containing 14)
- ABCC6 (ATP binding cassette subfamily C member 6)
- ARHGAP28 (Rho GTPase activating protein 28)
- S100B (S100 calcium binding protein B)
- SOST (sclerostin)
- C9orf72 (C9orf72-SMCR8 complex subunit)
- CAPS (calcyphosine)
- ADAMTS2 (ADAM metallopeptidase with thrombospondin type 1 motif 2)
- MOG (myelin oligodendrocyte glycoprotein)
- TMTC1 (transmembrane O-mannosyltransferase targeting cadherins 1)
- APOE (apolipoprotein E)
- ATP12A (ATPase H+/K+ transporting non-gastric alpha2 subunit)
- GLA (galactosidase alpha)
- ATP4A (ATPase H+/K+ transporting subunit alpha)
- SPP1 (secreted phosphoprotein 1)
- COL1A2 (collagen type I alpha 2 chain)
- ZBTB7C (zinc finger and BTB domain containing 7C)
- IL17A (interleukin 17A)
- KNG1 (kininogen 1)
- SOD1 (superoxide dismutase 1)
- ELN (elastin)
- FBN1 (fibrillin 1)
- APLNR (apelin receptor)
- PRSS1 (serine protease 1)
- FN1 (fibronectin 1)
- QRSL1 (glutaminyl-tRNA amidotransferase subunit QRSL1)
- APP (amyloid beta precursor protein)
- NOTO (notochord homeobox)
- SOX6 (SRY-box transcription factor 6)
- ACP5 (acid phosphatase 5, tartrate resistant)
- TNFRSF11B (TNF receptor superfamily member 11b)
- FGF9 (fibroblast growth factor 9)
- IHH (Indian hedgehog signaling molecule)
- NEFL (neurofilament light chain)
- CDH22 (cadherin 22)
- FGF4 (fibroblast growth factor 4)
- TNXB (tenascin XB)
- F3 (coagulation factor III, tissue factor)
- TNFSF11 (TNF superfamily member 11)
- ERCC1 (ERCC excision repair 1, endonuclease non-catalytic subunit)
- CHST3 (carbohydrate sulfotransferase 3)
